# regulation of gene expression

Organism: Dictyostelium discoideum
Source: Gene Ontology annotations
Aspect: biological process
Further genes annotated only to more specific terms: 561
Evidence codes: IBA biological aspect of ancestor; IDA direct assay; IEA electronic annotation; IEP expression pattern; IGI genetic interaction; IMP mutant phenotype

Any process that modulates the frequency, rate or extent of gene expression. Gene expression is the process in which a gene's coding sequence is converted into a mature gene product (protein or RNA).

Genes annotated directly (43):
- dpoA (prolyl oligopeptidase): acts upstream of or within, IMP (has input ino1; has input impa1; has input bpnt1; has input DDB_G0268652; has input Dd5P3) PMID:20567601
- aarA (hypothetical protein): acts upstream of or within, IEP (has input pspA) PMID:11130075
- DDB_G0281513 (equilibrative nucleoside transporter family protein): acts upstream of or within, IGI with DDB_G0283439, DDB_G0281515 (has input ada; has input atp5O; has input adk; has input prkag; has input acadsb) PMID:39207736
- atg9 (autophagy protein 9): acts upstream of or within, IMP (has input cotC; has input pspA; part of response to cAMP) PMID:31051160
- rgaA (IQGAP-related protein): acts upstream of or within, IMP (has input UniProtKB:P02886) PMID:36165849
- cmfA (conditioned medium factor): involved in, IDA (has input UniProtKB:P02886; has input UniProtKB:P02887; has input UniProtKB:P02888) PMID:1663029
- prpf4B (DYRK family protein kinase): acts upstream of or within, IMP (has input cotC; has input pspA; has input ecmA; has input ecmB) PMID:40531620
- DDB_G0277071 (hypothetical protein): involved in, IMP (part of defense response to bacterium) PMID:19748467
- hbx5-2 (homeodomain containing protein): acts upstream of or within, IMP (has input hgsA; has input grlH; has input DDB_G0271552; has input pldY; has input rasW) PMID:38325371 | involved in, IMP PMID:39672161
- atg5 (autophagy protein 5): acts upstream of or within, IMP (has input cotC; has input pspA; part of response to cAMP) PMID:31051160
- amiB (hypothetical protein): acts upstream of or within, IMP PMID:10651904
- acrA (adenylate cyclase): acts upstream of or within, IMP (has input spiA) PMID:10556070
- dstA (signal transducer and activator of transcription family protein): involved in, IDA PMID:15733068
- DDB_G0283855 (hypothetical protein): acts upstream of or within, IMP (has input UniProtKB:P13773; has input csaA; has input spiA; has input ecmA; has input ecmB) PMID:25380752
- dscA-1 (discoidin I, A chain): acts upstream of or within, IMP (has input mhcA) PMID:36165849
- DDB_G0287823 (hypothetical protein): acts upstream of or within, IMP PMID:20457612
- yakA (DYRK family protein kinase): involved in, IMP (has input pufA) PMID:10375515
- DDB_G0270098 (PB1 domain-containing protein): acts upstream of or within, IMP (has input acaA; has input UniProtKB:P13773) PMID:41725323
- DDB_G0290971 (hypothetical protein): involved in, IMP (has input atg1; has input atg8; has input atg9; has input DDB_G0270098; has input alxA) PMID:37070811
- DDB_G0283439 (equilibrative nucleoside transporter family protein): acts upstream of or within, IGI with DDB_G0281515, DDB_G0281513 (has input ada; has input atp5O; has input adk; has input prkag; has input acadsb) PMID:39207736
- DDB_G0280705 (CHR group protein): acts upstream of or within, IMP PMID:24301467 | involved in, IBA
- cadA (calcium-dependent cell adhesion molecule-1): involved in, IDA (has input csaA) PMID:12135922
- pkaR (protein kinase A regulatory subunit): involved in, IMP (has input staA; part of response to cAMP) PMID:8565818
- DDB_G0284167 (RNA recognition motif-containing protein RRM): acts upstream of or within, IMP (has input mhcA; has input tubA; has input ctxA; has input UniProtKB:P02886; has input UniProtKB:P07830) PMID:41332277
- atg7 (E1-like enzyme family protein): acts upstream of or within, IMP (has input cotC; has input pspA; has input gbfA; has input DDB_G0287317; part of response to cAMP) PMID:31051160
- DDB_G0271886 (PHD zinc finger-containing protein): involved in, IEA; IBA
- DDB_G0275179 (adenosine deaminase-related growth factor): acts upstream of or within, IMP (has input acaA) PMID:41406008
- hbx5-1 (homeodomain containing protein): acts upstream of or within, IMP (has input hgsA; has input grlH; has input DDB_G0271552; has input pldY; has input rasW) PMID:38325371 | involved in, IMP PMID:39672161
- DDB_G0281515 (equilibrative nucleoside transporter family protein): acts upstream of or within, IGI with DDB_G0283439, DDB_G0281513 (has input ada; has input atp5O; has input adk; has input prkag; has input acadsb) PMID:39207736
- dscA-2 (discoidin I, A chain): acts upstream of or within, IMP (has input mhcA) PMID:36165849
- gpaC (G-protein subunit alpha 3): involved in, IMP (has input carC; has input dagA) PMID:12392578; IMP (has input UniProtKB:P13773; has input pdiA; has input pdsA; has input acaA) PMID:9307965
- pyk4 (CZAK family protein kinase): involved in, IDA PMID:21205787
- DDB_G0289105 (two-pore calcium channel protein 2): involved in, IMP (has input pdsA; has input UniProtKB:P02886; has input yakA; has input UniProtKB:P13773) PMID:31969153; IMP (has input atg1; has input atg5; has input atg8; has input atg9; has input tipD) PMID:38537110
- mybG (myb domain-containing protein): acts upstream of or within, IMP (has input hgsA; has input grlH; has input DDB_G0271552; has input pldY; has input rasW) PMID:38325371 | involved in, IEA
- DDB_G0293012 (CHR group protein): involved in, IMP (part of asexual reproduction; part of aggregation involved in sorocarp development) PMID:24301467; IBA
- cap (cyclase associated protein): acts upstream of or within, IGI with acaA (has input cadA) PMID:22239817
- tmcB (HAT repeat-containing protein): involved in, IMP (has input pdsA; has input pdiA; part of sexual macrocyst formation) PMID:15817229
- DDB_G0269284 (hypothetical protein): acts upstream of or within, IMP PMID:27997579 | involved in, IBA
- cln5 (hypothetical protein): acts upstream of or within, IMP PMID:36437924
- srfC (hypothetical protein): acts upstream of or within, IMP PMID:23577638
- ctxA (actin binding protein): acts upstream of or within, IMP (has input UniProtKB:P02886) PMID:36165849
- DDB_G0284171 (CHR group protein): acts upstream of or within, IMP PMID:24301467
- DDB_G0277075 (hypothetical protein): involved in, IDA (part of DDANAT:0000028) PMID:21193547

Genes annotated directly: involved in, IBA (23):
bzpD bzpI bzpK bzpM bzpN bzpO bzpP bzpQ bzpR bzpS DDB_G0269426 DDB_G0271838 DDB_G0275027 DDB_G0278247 DDB_G0279695 DDB_G0289713 dimA dimB drnA-1 drnA-2 drnB gtr1 trfA

Genes annotated directly: involved in, IEA (16):
culC, DDB_G0270170, DDB_G0274275, DDB_G0275017, DDB_G0276783, DDB_G0279267, DDB_G0279699, DDB_G0281521, DDB_G0283099, DDB_G0284587, DDB_G0293190, hcpA, hcpB, hcpC, snrpD1, upf1

Identifier: GO:0010468
Parent terms: is a regulation of macromolecule biosynthetic process
Regulates: regulates gene expression
Child terms with annotated genes: regulation of DNA-templated transcription (363); post-transcriptional regulation of gene expression (86); positive regulation of gene expression (82); negative regulation of gene expression (158); regulation of heterochromatin formation (3); epigenetic regulation of gene expression (45); regulation of RNA splicing (10); regulation of post-transcriptional gene silencing (2); regulation of gene silencing by regulatory ncRNA (2); regulation of mRNA catabolic process (30); regulation of rRNA processing (1)
